Ctf18 RFC-like complex
Canis lupus familiaris, Gene Ontology annotations

A heptameric complex related to replication factor C, which loads the DNA polymerase processivity factor proliferating cell nuclear antigen (PCNA) onto DNA and plays a vital role in chromosome cohesion. In Saccharomyces the subunits are known as Ctf18p, Rfc2p, Rfc3p, Rfc4p, Rfc5p, Dcc1p, and Ctf8p.

Identifier: GO:0031390
Synonyms: Ctf18-RFC; Ctf18-RLC; RFC (Ctf18)
Parent terms: is a nuclear protein-containing complex; part of chromosome
Aspect: cellular component
Evidence codes: IEA electronic annotation

Genes annotated directly: part of, IEA (6):
RFC3, DSCC1, CHTF18, RFC2, RFC5, RFC4
